Organism: Macaca mulatta
Source: Gene Ontology annotations
Aspect: molecular function
Evidence codes: IBA biological aspect of ancestor; IEA electronic annotation

Genes annotated directly (3):
- MOXD1 (monooxygenase DBH like 1): enables, IEA; IBA
- PAM (peptidylglycine alpha-amidating monooxygenase): enables, IEA
- DBH (dopamine beta-hydroxylase): enables, IEA

GO term: oxidoreductase activity, acting on paired donors, with incorporation or reduction of molecular oxygen, reduced ascorbate as one donor, and incorporation of one atom of oxygen
Catalysis of an oxidation-reduction (redox) reaction in which hydrogen or electrons are transferred from reduced ascorbate and one other donor, and one atom of oxygen is incorporated into one donor.
Identifier: GO:0016715
Parent terms: is a monooxygenase activity; is a oxidoreductase activity, acting on paired donors, with incorporation or reduction of molecular oxygen
Child terms with annotated genes: dopamine beta-monooxygenase activity (2); peptidylglycine monooxygenase activity (1)
